microRNA set: metanephric glomerular mesangial cell development (GO:0072255)
Species: Homo sapiens
Database: miEAA, GO Annotations indirect mature

microRNAs (69):
- hsa-miR-363-5p
- hsa-miR-6794-5p
- hsa-miR-3122
- hsa-miR-5000-3p
- hsa-miR-4458
- hsa-miR-519a-3p
- hsa-miR-29b-3p
- hsa-miR-6132
- hsa-miR-4716-3p
- hsa-miR-6758-5p
- hsa-miR-519c-3p
- hsa-miR-6733-5p
- hsa-miR-6832-5p
- hsa-miR-6831-5p
- hsa-miR-488-3p
- hsa-miR-1909-3p
- hsa-miR-7847-3p
- hsa-miR-526b-3p
- hsa-miR-143-3p
- hsa-miR-106b-5p
- hsa-miR-4770
- hsa-miR-6859-5p
- hsa-miR-4747-5p
- hsa-miR-93-5p
- hsa-miR-3125
- hsa-let-7d-5p
- hsa-miR-3916
- hsa-miR-6088
- hsa-miR-519b-3p
- hsa-miR-20a-5p
- hsa-miR-4436a
- hsa-miR-6836-5p
- hsa-miR-6851-5p
- hsa-miR-3153
- hsa-miR-6895-5p
- hsa-miR-4726-5p
- hsa-miR-3202
- hsa-let-7c-5p
- hsa-let-7a-5p
- hsa-miR-3689d
- hsa-miR-4533
- hsa-let-7g-5p
- hsa-miR-4500
- hsa-miR-184
- hsa-miR-17-5p
- hsa-miR-106a-5p
- hsa-miR-6079
- hsa-let-7b-5p
- hsa-let-7e-5p
- hsa-miR-6880-5p
- hsa-miR-20b-5p
- hsa-miR-625-5p
- hsa-miR-6730-5p
- hsa-miR-519d-3p
- hsa-miR-98-5p
- hsa-miR-6739-5p
- hsa-miR-3179
- hsa-miR-3927-3p
- hsa-miR-146b-3p
- hsa-miR-6745
- hsa-miR-5681a
- hsa-miR-26b-5p
- hsa-let-7f-5p
- hsa-miR-5196-5p
- hsa-miR-4451
- hsa-miR-4640-5p
- hsa-miR-6722-3p
- hsa-miR-6856-5p
- hsa-let-7i-5p
